Organism: Gallus gallus
Source: Gene Ontology annotations
Aspect: cellular component
Evidence codes: IBA biological aspect of ancestor; IEA electronic annotation

Genes annotated directly (4):
- PIGU (phosphatidylinositol glycan anchor biosynthesis class U): part of, IEA; IBA
- PIGS (phosphatidylinositol glycan anchor biosynthesis class S): part of, IEA; IBA
- PIGT (phosphatidylinositol glycan anchor biosynthesis class T): part of, IEA; IBA
- PIGK (phosphatidylinositol glycan anchor biosynthesis class K): part of, IEA

GO term: GPI-anchor transamidase complex
An enzyme complex which in humans and yeast consists of at least five proteins; for example, the complex contains GAA1, GPI8, PIG-S, PIG-U, and PIG-T in human, and Gaa1p, Gab1p, Gpi8p, Gpi16p, and Gpi17p in yeast. Catalyzes the posttranslational attachment of the carboxy-terminus of a precursor protein to a GPI-anchor.
Identifier: GO:0042765
Synonyms: GPIT complex
Parent terms: is a caspase complex; is a membrane protein complex; is a endoplasmic reticulum protein-containing complex; is a transferase complex; part of endoplasmic reticulum membrane
